# ZNF256 (zinc finger protein 256)

Organism: Homo sapiens
Source: ChEA3 tissue library, endocrine glands
Content: genes co-expressed with the factor in samples of this tissue

Co-expressed genes (300):
PLEKHF2 BRAP AC004951.5 ZNF155 EIF4EP1 ARL8B MAX EFL1 MFAP3 ZNF420 ZNF324 GRPEL2 RRN3 RNF185 ZNF627 DBF4P1 ZNF441 SRFBP1 CCNT2 M6PR PCMT1 ZNF649 ATP6V1B2 ZNF565 ZNF146
LEMD3 RBM15 COPS3 SART3 RAD18 YWHAZ EAF1 BDNF B3GNT2 RBM24 IMPA1 HECTD2 DMRTA1 ADAM21 ZNF484 ZBTB6 USP12 PNRC2 SMURF1 PPP1R12A ZFR ARL5B NEURL3 BLZF1 TEC
PCBP2P1 ELF1 SEPTIN7P6 CUL2 KPNA4 PRKAG2 SLC35A2 ZFYVE1 HBP1 ZNF35 RP11-767N6.2 MMGT1 SLC25A5P8 PPP3CC MCU NUP153 ARL13B HNRNPK C21orf91 OCLM RBM27 CASP3 MOB1A ZNF473 NFYA
KLHL11 RBM22 CDK2 RP11-673E1.3 ANP32CP LIN54 SYNJ1 BEND3P1 ZNF700 AC011043.1 RPRD1B MAPRE1 NEMP1 GDAP1 ELL RNGTT GOLGA8H DOK6 RCOR1 UFM1 ATP6V1A DDX20 FERP1 PNP UHRF2
MORF4L1P1 ADAM20 NUP58 GTF2B CELF1 RP4-814D15.1 RASAL2 SLC19A2 ELOVL7 RFC5 PSMD8 RELT CPEB2 PPIAL4E HEXB ZNF800 GNG12 RP11-45M22.4 RPL23AP30 ZNF670 GPHRB SRPK2 BUD13 FASTKD2 TCF24
WRN ALKBH1 CWC22 CTD-2116N17.1 TEX10 ATAD2 CTBP2P8 ZNF300 RLF AFTPH SPTLC1P1 ARMCX5 YES1 STK24P1 SPRTN DPY19L2P3 ETF1 MXD1 MKRN2 GPD2 HMGB1P14 RP11-326C3.16 TCF12 SHLD3 RBBP4
DYRK3 ARK2N SLC43A1 ZBTB11 C3orf38 CFAP20 GPR3 CCNT1 ZNF281 CAP1 PHB1P12 KBTBD11-OT1 SNRNP40 DDX6 KDM6A PSMC1P1 QSOX2 RPL21P121 OR7E38P SLC3A2 ZNF350 NOTCH2NLA RP3-522J7.5 TIPARP RP11-18B3.2
NUFIP2 AGFG1 RP11-393I2.2 SLC9A6 FOXN2 USP1 AC007279.2 CLTC RP11-192M23.1 TET3 SET FAM53C NPM1P19 SCYL2 CKS1BP3 NOC3L DRC2 ZBTB34 IQUB B3GNT5 MFSD1 DCTN5 KLHL18 ZNF654 RBL1
PLEKHA8 GJA9 GEM RNF114 MTND4P32 ALOX12 DBIL5P MED1 ARRDC4 RP11-575G13.2 RP11-114M5.1 ZNF79 RP11-225N10.3 SHOC2 AAGAB RAB8B DONSON DUTP2 DTL LCORL SHOX2 CTD-2540L5.9 RAD17P2 MORC3 SWT1
EPHA5 BRAF ZNF282 PEA15 E2F3 ZBTB26 SLC7A6OS HSPA14 LGALS8 ZNF586 DOHH RP11-950K24.2 KLHL25 MORC1 UMAD1 TATDN1P1 TTI1 ZNF410 LARP1B RP5-1021I20.4 RP5-1099D15.1 MNAT1 CHD1 KYAT1 POU5F1P4
GAS2L3 HTRA2 ZNF322P1 C4orf46 YTHDF2 C1GALT1 RSU1P3 RP11-463D19.2 CLDND1 NEU1 ATP11B VMA21 OBI1 RP11-529K1.3 COMMD5 PI4K2A POU2F1 RP11-392O18.2 NXT2 PTBP3 RPL7AP65 ZNF625-ZNF20 HDX KCTD4 ZBTB10
MCM7 POLA1 PVR ZNF267 KRAS CFAP45 OGA RALGAPA1P1 ZNF887P AC006539.3 SUMO4 AKIRIN1 NCR3LG1 FUBP1 AMD1 UBQLN1 ATF6 SLK ULK4P3 SOCS4 FAM111B DAGLA CTC-554D6.1 MYNN ZNF778
